Hypothalamic dysfunction
Homo sapiens, Enrichr library Rare Diseases GeneRIF ARCHS4 Predictions

Set type: genes associated with a disease
Resource: https://www.ncbi.nlm.nih.gov/gene/about-generif

Genes (200):
ABCD1, ABL1, ACO1, ACTN4, ADAM9, ADAMTS2, ADCY6, AFF4, AKT1, ANGPTL2, ANKRD52, ANO6, APLP2, ARHGAP35, ARHGEF10L, ARHGEF11, ARHGEF17, ASPH, ATP13A3, ATRN, BAG6, BCAR1, BCL9L, BLTP2, BMP1,
BOK, CAPNS1, CAVIN1, CD151, CD248, CD276, CD81, CDC42BPB, CHMP4B, CHPF, CKAP4, CLIC4, CLMP, CLPTM1, CNOT12, COL12A1, COL6A1, COL6A2, COPG1, COPZ2, CREB3L2, CRIM1, CRTAP, CTNNA1, CTNND1,
CUEDC1, CYB5R3, DAG1, DAPK3, DDR2, DLST, DOT1L, DVL3, ECM2, EFEMP2, EHD2, EIF4G1, EPAS1, EPB41L2, EPHX1, ERF, EVC, EXT1, FBLN2, FBN1, FERMT2, FGFRL1, FKBP10, FKBP9, FNDC3B,
FOSL2, FSTL1, FZD4, G0S2, GAA, GANAB, GNS, GPR107, GRINA, GSN, H6PD, HDLBP, HEG1, HTRA1, IER3, IL13RA1, IL6ST, INF2, INPPL1, ITGB1, ITGB5, JCAD, KANK2, KDELR2, KIF13A,
KIF1C, KIRREL1, LAMB1, LAMB2, LAMC1, LAMP1, LASP1, LIMA1, LMNA, LMO7, LRP1, LRP5, LSS, LTBP2, LZTS2, MAPKAPK2, MMP14, MRC2, MXRA7, MXRA8, MYO1C, MYOF, NAGLU, NCOR2, NDST1,
NECTIN2, NEK7, NFE2L1, NIBAN2, NID1, NOMO1, NUCB1, OSBP, OSMR, P4HB, PALM2AKAP2, PARVA, PCOLCE2, PDGFRB, PFKFB3, PLOD1, PLXNB2, PNPLA2, POFUT2, POR, PPARD, PTPN21, PTPN23, PTPRM, PXDC1,
PXDN, RAB11FIP5, RAD23B, RCN3, RHBDF1, RRAS, RRBP1, SAMD4A, SASH1, SDF4, SEC16A, SEC61A1, SERPINH1, SH3PXD2A, SIK2, SLC12A4, SLC39A13, SLC39A7, SLC4A2, SNX33, SNX9, SORBS3, SPSB1, SRC, SUPT6H,
SURF4, SVEP1, TAOK2, TBC1D9B, TEAD1, TFE3, TIMP2, TJP2, TMEM127, TMEM63B, TNIP1, TNS1, TNS2, TNS3, TPCN1, TPM4, TRAM2, TRIM8, TRIO, TRIP10, TSPAN4, VASN, VPS37C, ZC3H7B, ZDHHC5
